# TG(20:3n6/16:0/18:3(9Z,12Z,15Z))

Organism: Homo sapiens
Source: Harmonizome dataset HMDB Metabolites of Enzymes
Set type: metabolite
Association: protein-metabolite associations by manual literature curation
Measurement: association by literature curation

Genes (34):
APOA4 LIPF PNLIPRP1 APOC3 CPT1A CEL MTTP CETP MOGAT1 LPL SLC27A1 APOB CES1 PLB1 LIPG APOE MGLL CPT1B MOGAT3 MOGAT2 APOA1 DGAT2 CD36 LIPA LIPE
LIPC P4HB PNPLA4 CPT2 PNLIPRP2 PNLIP APOA5 PNPLA3 DGAT1

Link: http://www.hmdb.ca/metabolites/HMDB53682
